# adherens junction organization

Organism: Homo sapiens
Source: miEAA, miRPathDB GO Biological process mature

microRNAs (29):
- hsa-miR-205-5p
- hsa-miR-203a-3p
- hsa-miR-574-3p
- hsa-miR-6132
- hsa-miR-146a-5p
- hsa-miR-126-3p
- hsa-miR-138-5p
- hsa-miR-448
- hsa-miR-200a-3p
- hsa-miR-124-3p
- hsa-miR-148a-3p
- hsa-miR-200c-3p
- hsa-miR-145-5p
- hsa-miR-200b-3p
- hsa-miR-199a-5p
- hsa-miR-29c-3p
- hsa-miR-206
- hsa-miR-27a-5p
- hsa-miR-101-3p
- hsa-miR-451a
- hsa-miR-185-5p
- hsa-miR-1-3p
- hsa-miR-9-5p
- hsa-miR-135a-5p
- hsa-miR-18a-5p
- hsa-miR-5689
- hsa-miR-429
- hsa-miR-153-3p
- hsa-miR-6836-5p
